Organism: Homo sapiens
Source: ChEA3 tissue library, breast
Content: genes co-expressed with the factor in samples of this tissue

Co-expressed genes (300):
PRDM12, NPM1P2, CRIPTOP7, UBA52P5, RP11-357G3.1, COX11P1, DNAJC19P2, ASCL5, RP11-31H15.2, RP11-359P18.8, DUX4L12, GEMIN2P1, POU5F1P2, TRMT112P7, TBC1D3P6, EEF1DP8, RFKP1, RP11-64C12.9, OR9G9, KRTAP23-1, RP11-468E2.6, IPPKP1, AHCYP4, RP11-453D16.1, CSTP1,
RP11-368M16.5, SPATA31D2P, GJD3, AC092568.1, AP000350.7, H2ACP1, PIK3R5, GS1-388B5.5, OR6C3, RP11-85L21.5, SRIP1, VGLL2, UBQLN4P1, ZFYVE9P2, SLC47A1P1, CDK2AP2P2, RP11-260A9.1, RP5-1025A1.2, OR13C6P, RP11-5P18.11, SPATA3, ABT1P1, MTCO2P24, OR2W5, CEACAMP3,
RPS12P27, H2AZP1, PAWRP1, RP11-34H11.3, OR7G1, IGHVII-30-1, SNX18P27, OR1L8, AP000457.2, PRLHR, RP11-332G1.1, RP11-314A15.2, OR1M4P, MARK2P14, THAP7, OR10G3, MTND1P26, TMEM247, CHCHD2P8, CCKAR, RP11-261B23.1, HAND1, CTD-2509G16.1, IGLV3-30, RP11-59K5.1,
NPFF, LRRC14, AZIN2, RP4-657M3.2, FMO8P, SAPCD2P2, PCDHA2, GS1-388B5.4, TNP1, RP11-467D10.2, ITGB7, TRBVB, IGHVII-31-1, SALL4P5, IGLCOR22-2, AC006499.3, RP11-793H13.10, RP11-73M18.11, RP11-326L9.2, OR5M12P, RPS2P28, SPMIP10, RP11-218C23.1, EEF1GP7, TREHP1,
Z84721.4, GGN, RP11-876N24.1, RP5-879K22.1, RP11-438F14.10, OR2S1P, WI2-2334D6.1, RP11-123G9.1, PCDHA12, RPL7AP65, OR2G6, KLHL18, HIRAP1, RP11-340I6.4, HCRTR1, OR2G2, IFT70A, RP11-812E19.5, CDRT15P1, IFNWP2, RP11-379K17.2, SPHKAP, HTR6, NIPA2P5, RSPO3,
REG3A, AC018641.7, PDX1, BUB1B-PAK6, MTCO1P51, RP1-31B8.1, ENTR1P2, DND1P1, SMARCD1, RP5-1119A7.11, LL0XNC01-116E7.1, MAF, RP11-467H10.1, RP11-259G18.1, ATP6V1G1P3, CIMAP2, RP11-670N15.2, ANKRD54P1, MYH7, PEX16, CROCCP1, RP11-74M13.6, AC104389.32, CAP1P2, RP11-123N4.4,
KLK1, GORAB, CAPNS1P1, RP11-677O4.4, CCR9, RPL7P43, SLC22A2, ITLN2, CH17-248H7.3, FRMD1, SLC35E1P1, OR2W4P, DRC2, MYBBP1A, OR8J3, RP11-613F7.1, GLULP6, HMGN2P35, ANHX, TUBA3GP, DUX4, CTF1, ZDHHC19, GUCY2F, SLC6A21P,
DAZAP2P1, CH507-236L23.2, CH507-338C24.2, OGFOD2, RP11-3M1.3, RPL35AP19, VDAC2P3, BTG1P1, CHRNA6, AC004069.1, BCRP4, NIFKP9, PCDHA8, SLC35G4, RP3-407E4.4, RHBDL3, CTBP2P6, RBM17P2, RP11-764I5.1, ELFN1, SAPCD2P4, CTD-2192J16.20, RP11-368M16.9, SGCZ, RP11-12A20.7,
RP1-172N19.4, DNAJA1P3, RAB19, KLHL22, AC005014.5, UBA52P3, POM121L14P, OR4G1P, MTND4P1, ZFP3, RP11-536C10.12, CHCHD2P4, PCDHA9, NUP210P2, CCL3P1, TCEA1P3, ZNF740, AP001258.5, KATNBL1P1, RP5-1121H13.1, RP11-958J22.2, C5orf52, MAST4, THRAP3P1, RP11-93I21.2,
MUL1, IQCF5, RP1-28C20.1, RP11-85D18.1, GPR79P, RP1-137F1.3, IFT70B, RP11-22N12.2, NMRK2, CENPUP1, RP11-385N17.3, MTCO2P33, H2BC14, TNIP2, LL0XNC01-221F2.2, RP5-837I24.1, DUSP2, FAM182B, RP11-471N19.1, TRIM15, RP11-224O19.4, CLEC4M, STX1B, TOB2, TMEM202,
LCE1E, TMCO5B, FAM90A20, GRID2, RP11-96J15.1, AMMECR1L, FHIP1A, MTND2P4, RASGEF1A, RP11-449I17.9, ANKRD30BP3, AC027612.4, RP11-367O10.1, GRIN3A, PRLH, RP11-174O3.3, RP11-294C11.5, LA16C-60G3.7, RPL5P33, IGLV3-32, PABPN1L, RP11-613H2.1, POLRMTP1, OR5C1, RP11-548K23.11,
PTH, AC092646.1, SNRPCP11, KCNIP3, GPS2P2, YJU2, NAGPA, LL0YNC03-29C1.1, RP11-146E23.2, ZNF513, ABCF2P1, LMAN2, SMAD7, PGAM1P2, OR6C6, RP11-536C10.11, JMJD7, RP11-30M20.1, RTL4, DEFB133, OTOP1, PMPCAP1, RP11-211A18.2, AL365181.1, KLHDC8A

Transcription factor: MYNN (myoneurin)
